Organism: Homo sapiens
Source: Enrichr library DepMap CRISPR GeneDependency CellLines 2023
Set type: genes whose CRISPR knockout reduces the fitness of a cancer cell line
Resource: https://depmap.org/

Genes (426):
AARS2 ABHD17A ACSL3 ACVR1B ADAT2 ADAT3 AIFM1 AKIRIN1 AMBRA1 ANKRD11 ANKRD49 AQP7 ARF1 ARID1A ARPC2 ARTN ASH2L ATG9A ATIC ATP5MG ATXN10 ATXN7L3 AXIN1 BAP1 BCAR1
BET1 BLTP2 BRAF BRAT1 BRI3 BRPF1 C17orf58 C19orf25 C1D C1QBP C9orf78 CAND1 CBFB CCDC12 CCDC22 CCDC6 CCDC93 CCS CDH2 CDK5RAP3 CDS2 CFAP410 CHCHD3 CHD1 CHD8
CHTF8 CHTOP CIT CMIP CNN2 CNOT9 COG2 COG4 COMMD3 CPOX CRK CTAGE9 CTC1 CTDNEP1 CTRB2 CWC25 CYB5R4 CYFIP1 DCPS DDX1 DDX28 DHX30 DICER1 DLD DLST
DNAJC2 DNAJC21 DNLZ DPH1 DPH6 DPY30 EARS2 EDC4 EEFSEC EFR3A EIF3K EIF3L EIF4H EIF5AL1 EIF5B ELAVL1 ELF2 ELMO2 ELOF1 EMC1 EMC2 EMC4 ENO1 EPC2 ERAL1
ERCC6L ESCO2 EXOC4 FARS2 FBXO42 FERMT2 FIS1 FLCN FLII FOSL1 FRG2C FZR1 G6PD GADD45GIP1 GANAB GART GATB GCSH GDF1 GFM1 GFM2 GOLGA6L6 GOLGA8N GOLGA8R GOLT1B
GPATCH1 GPI GTF3C6 GTSE1 H3-4 H3C11 HARS2 HEMK2 HK2 HMGXB3 HNRNPA1 HNRNPD HNRNPF HSD17B10 HSD3B1 HSF1 HSPA13 HSPA14 IDH3A IER3IP1 ILK IMMT IMPDH2 INPP5K INTS13
INTS14 INTS15 ISCA1 ITGAV ITGB5 JMJD6 JUN JUNB KATNB1 KCTD10 KDM8 KIF14 KMT2A KMT2B KNTC1 KRT33A KRTAP10-9 KRTAP4-8 KRTAP5-1 LAMTOR4 LARS2 LCE1B LDB1 LDLR LEMD2
LGALS9B LHX1 LIAS LMNA LMNB1 LRRC37B LSM14A MAP1LC3B MAP2K1 MAPK1 MBTPS2 MCMBP MEN1 METTL1 MIOS MIPEP MLX MMGT1 MPRIP MRE11 MRPL11 MRPL12 MRPL13 MRPL14 MRPL15
MRPL16 MRPL17 MRPL19 MRPL22 MRPL23 MRPL24 MRPL28 MRPL3 MRPL40 MRPL46 MRPL47 MRPL48 MRPL54 MRPL9 MRPS15 MRPS17 MRPS18B MRPS2 MRPS25 MRPS27 MRPS28 MRPS35 MRPS6 MRPS9 MTERF3
MTHFD1 MTX2 MYBL2 NAA38 NACA2 NARS2 NCKAP1 NCOA6 NDE1 NFYA NR2C2AP NSMCE1 NSMCE2 NSUN4 NSUN5 NUP35 NUP58 NXT1 ODR4 OGA OR1D5 OR1E2 OR6C6 ORC3 OST4
OTUD5 PAK2 PAPOLA PARL PARS2 PAX8 PDCD5 PDCL3 PFAS PGM3 PGP PIAS1 PIK3R4 PINX1 PITRM1 PKN2 PMM2 PMVK PNISR PNKP POLG POLG2 POLR1G POLR3D POTEH
PPA2 PPP1CC PPP6C PPP6R3 PRAMEF20 PRCC PRDM10 PRKRIP1 PRORP PRR11 PRRC2A PRUNE1 PSMG1 PTCD1 PTK2 PTP4A2 PTTG1 QRSL1 RAB6A RAB7A RARS2 RB1CC1 RBM10 RCC1L RELA
RGP1 RHOA RMI2 RMND5A RNF25 RNF41 RPIA RPP25L RPRD1B RPUSD4 RRAGA RTN4IP1 RTRAF RTTN SAP130 SCG5 SCLY SCYL1 SEC62 SEPHS2 SEPSECS SETD2 SINHCAF SLC25A26 SLC25A5
SLC2A1 SLC35A2 SLC3A2 SLC4A7 SLC7A1 SLC7A5 SMARCA4 SMPD4 SNRNP48 SPCS1 SPG21 SRPK1 SRRD SRSF9 SSBP1 SSBP3 SSR2 STAMBP STT3A SYNCRIP TACC3 TAF13 TEDC1 TEDC2 TEFM
TEN1 TFB1M THAP7 THOC6 TIMM8A TIPARP TIPRL TLN1 TMEM11 TMEM165 TMEM167A TMPO TMX2 TNPO1 TOMM70 TPRKB TRAF2 TRIP13 TRMT10C TRMT61A TRUB2 TSC22D2 TSEN34 TUBB4B TUBD1
TUBE1 TUFM TWNK TXNRD1 UBA5 UBA6 UBAP2L UBE2H UBE2V1 UBE2Z UBE3D UBIAD1 UBR5 UFC1 UFL1 UFM1 UFSP2 UNC45A UNC50 USE1 UTP14A VCL VEZT VPS16 VPS29
VPS36 VPS39 VPS45 VPS52 VPS53 VPS54 WARS2 WASHC5 WDR26 WDR4 WDR59 WDR73 WWTR1 XRCC2 XRCC4 YEATS2 YME1L1 ZBTB7A ZC3H13 ZEB1 ZFP36L1 ZFX ZNF143 ZNF217 ZNF593
ZNHIT1

Gene set: B-CPAP
